Amblyomma maculatum: curated Gene Ontology annotations
Source: UniProt-GOA
Evidence codes: IDA direct assay; ISS sequence or structural similarity

skeletal muscle satellite cell migration (biological process, GO:1902766)
- G3MKJ1 (Ras-like GTP-binding protein Rho1): involved in, ISS

wound healing, spreading of cells (biological process, GO:0044319)
- G3MKJ1: involved in, ISS

C-C chemokine binding (molecular function, GO:0019957)
- G3MJ83 (Evasin P1182): enables, IDA PMID:28655871
